PD148102
Homo sapiens, Probes & Drugs

Targets (6):
- KAT2A (lysine acetyltransferase 2A): biochemical pActivity 5.28
- KEAP1 (kelch like ECH associated protein 1): biochemical pActivity 4.88
- RTT109: biochemical pActivity 5.77
- NFE2L2 (NFE2 like bZIP transcription factor 2): biochemical pActivity 4.88
- FSCN1 (fascin actin-bundling protein 1): biochemical pActivity 5.58
- EP300 (EP300 lysine acetyltransferase): biochemical pActivity 5.96
